Compound: PD232910
Species: Homo sapiens
Database: Probes & Drugs

Targets (6):
- ALDH1A1 (aldehyde dehydrogenase 1 family member A1): biochemical pActivity 4.85
- CYP2C19 (cytochrome P450 family 2 subfamily C member 19): biochemical pActivity 6.55
- CYP2C9 (cytochrome P450 family 2 subfamily C member 9): biochemical pActivity 6.5
- CYP3A4 (cytochrome P450 family 3 subfamily A member 4): biochemical pActivity 5.65
- GAA (alpha glucosidase): biochemical pActivity 4.25
- MAPT (microtubule associated protein tau): biochemical pActivity 5.2
